# adult antennal lobe commissure

Organism: Drosophila melanogaster
Source: Alliance of Genome Resources curated wild-type expression

Commissure that connects the two antennal lobes at their postero-dorsal corners (Stocker et al., 1990). There are two of these, separated by the lateral accessory lobe commissure, and they extend in front of the ellipsoid body (Ito et al., 2014).

Genes expressed here (5):
- peb (pebbled): (adult stage, in situ reporter) PMID:19369566
- robo2 (roundabout 2): (prepupal stage P4(ii), immunohistochemistry) PMID:15056612; (prepupal stage P4(i), immunohistochemistry) PMID:15056612; 9 more
- Toll-7 (Toll-7): (pharate adult stage P8, immunohistochemistry) PMID:25741726; (pharate adult stage P12(i), immunohistochemistry) PMID:25741726; 13 more
- Toll-6 (Toll-6): (adult stage, in situ reporter) PMID:25741726
- Drl-2 (Derailed 2): (pupal stage P7, immunohistochemistry) PMID:19369566

Further genes annotated to more specific terms (1):
Eaat2

Identifier: FBbt:00003979
Synonyms: adult AL commissure; adult ALC; adult inter antennal lobe tract
Parent terms: is a antennal lobe commissure; part of adult deutocerebrum
Child terms with annotated genes: adult superior antennal lobe commissure (1)
